Gene set: Ectodermal dysplasia, hypohidrotic, with immune deficiency
Species: Homo sapiens
Database: Enrichr library DisGeNET
Set type: genes associated with a disease
Resource: https://www.disgenet.org

Genes (10):
- CD40 (CD40 molecule)
- ARHGEF7 (Rho guanine nucleotide exchange factor 7)
- CDR3 (Cerebellar degeneration-related autoantigen-3)
- CYBB (cytochrome b-245 beta chain)
- NFKB1 (nuclear factor kappa B subunit 1)
- EDA (ectodysplasin A)
- NCF1 (neutrophil cytosolic factor 1)
- ASCC1 (activating signal cointegrator 1 complex subunit 1)
- NFKBIA (NFKB inhibitor alpha)
- IKBKG (inhibitor of nuclear factor kappa B kinase regulatory subunit gamma)
